Organism: Homo sapiens
Source: Enrichr library Rummagene kinases
Set type: gene sets mined from supplementary tables of open-access papers
Resource: https://rummagene.com/

Genes (125):
JMY, IRAK3, GABRB3, DENND3, SLC12A2, IP6K2, NPPA, TMEM51, ABCA6, KLF12, INSR, DNAI4, TMEM50B, KDM3A, BACH2, REPS2, PLXDC2, F2R, ARL15, TUB, YPEL1, PTPN13, CACNA1A, GNB5, PTGDR2,
TMTC1, BICC1, MOB3B, XPR1, FOXP4, NPPB, KALRN, AASS, FKBP5, APP, RGCC, TENT4B, FRAS1, FOXO1, RANBP3L, ATOSA, RIMKLB, ELOVL5, WASF2, GPCPD1, SCN7A, ATP10D, NRK, CARMIL1, RFTN2,
GNAL, ADGRF5, IGFBP3, BMP2, RRAS2, PID1, EFHD1, SIL1, ADARB2, TSC22D3, MTSS1, SAMHD1, PNPLA7, CLMN, AFF3, MERTK, PTPN14, NHSL1, PWWP3B, FLT1, ZNF471, APBA1, ABCA5, PLOD1, NCKIPSD,
FAM117B, PPP1CB, DOK6, NCOA3, GRM8, RPS6KA2, KYAT1, ATP10A, TOX2, ZNF704, RNF115, TNFRSF21, ITGA4, KCNQ3, SPSB1, TIPARP, PPM1H, ANKS1A, ARHGEF7, PLD5, ERC1, ITIH5, XYLT1, KCNB1, NFIA,
ZBTB16, CTDSPL, PIP4K2A, PDLIM1, TFDP2, RCAN2, RAPGEF5, FNBP1L, AUH, SLC44A1, FBXO32, NUDT16, ALDH6A1, AGFG2, AFF2, EGFR, ICA1L, CCND3, RASAL2, SRGAP1, CERS6, FOXO3, IQSEC1, KAT2B, ZFAND5

Set: PMC9528698-NIHMS1835045-supplement-Supp Table 25.xlsx-TTN control-Gene TTN
Study: PMC9528698
